GO term: fibroblast proliferation
Species: Rattus norvegicus
Database: Gene Ontology annotations
Description: The multiplication or reproduction of fibroblast cells, resulting in the expansion of the fibroblast population.
Identifier: GO:0048144
Parent terms: is a cell population proliferation
Aspect: biological process
Evidence codes: IDA direct assay; IEA electronic annotation; IMP mutant phenotype; ISO sequence orthology

Genes annotated directly (6):
- Agt (angiotensinogen): involved in, IDA PMID:21419085
- Ednra (endothelin receptor type A): involved in, IMP PMID:19878520
- Wnt7b (Wnt family member 7B): involved in, IEA; ISO
- Zfp418 (zinc finger protein 418): involved in, ISO
- Col3a1 (collagen type III alpha 1 chain): involved in, ISO
- Meox2 (mesenchyme homeobox 2): involved in, IMP PMID:24155330

Genes annotated directly: acts upstream of or within, ISO (9):
- C20h6orf89 (similar to human chromosome 6 open reading frame 89)
- Tp53 (tumor protein p53)
- Kcnj8 (potassium inwardly-rectifying channel, subfamily J, member 8)
- Sp2 (Sp2 transcription factor)
- Kdm8 (lysine demethylase 8)
- Zfp469 (zinc finger protein 469)
- Fam114a1 (family with sequence similarity 114, member A1)
- Cdkn1a (cyclin-dependent kinase inhibitor 1A)
- Abcc9 (ATP binding cassette subfamily C member 9)
